# GOBP_HEAD_DEVELOPMENT

Organism: Homo sapiens
Source: MSigDB 2026.2.Hs, GO biological process

head development

Members (542):
NOTCH2NLC, FGFR2, VCX, BTBD3, SUN1, NRP2, SUN2, ATP1A2, STIL, CDK5R1, LMTK1, KCNE1, PAX2, HSD17B7, RTN3, HTR5A, MBOAT7, LHX1, FEZF2, FOXG1, OGDH, TTBK2, TYRO3, FUT1, FGF9,
SIRT2, DIAPH1, SEMA3E, BBS2, CALM1, PAX4, SMARCA1, IER3IP1, OTX2, CCDC32, MSX1, XAB2, TUBA1A, DRAXIN, POTEE, SLIT1, SCT, HOOK3, NCAPG2, EPHA5, NRG1, FXR2, SMC4, TBC1D23, AKIRIN2,
SSTR1, RBBP7, PLP1, ATXN1, PAFAH1B1, PCDH9, WNT3, TMEM108, SMG9, GNB4, MYH3, TGFBR2, YWHAQ, RBBP4, CRISPLD2, SUDS3, CASP3, KDM6B, ADAT3, EFNA2, RARA, CXCL12, PPT1, ABCB6, CTNNB1,
PSEN1, NCOA1, PRDM13, ZIC3, SLC38A2, HTR6, LDHA, UGP2, PALS1, SETD1A, DKK1, BMP7, DNAJB1, MKKS, LMX1A, TSKU, SLC6A17, BBS4, VCX3A, TAF1, TGFB2, GHRH, CLDN5, GPR158, GSX1,
GART, RYK, PAK1, SEMA3A, CNTNAP2, CTNNA2, NCOA6, AIM2, ATP6AP2, EN1, CDK5RAP1, NCSTN, CSF1R, RAC1, WNT1, PCM1, BGLAP, DAB1, CRISPLD1, CSNK1D, LHX6, INHBA, CLP1, SPEF2, MEIS2,
ROBO1, PHOX2B, PROP1, SRGAP2, ZMIZ1, PHGDH, GIT2, METTL3, SIN3A, PCDH18, SOX15, VCX3B, MT-ND4, DMBX1, CENPF, ALDH1A2, FAT4, FOXP1, SOX12, NOG, CDC42, SOX1, NRGN, DRD1, VCY1B,
EP300, KCNC1, EML1, UNC5C, CNTN1, ZSWIM6, GSX2, MAPKAP1, ID2, RAB18, ATP7A, SEC16A, CHD7, DLL1, TMX2, SOX2, SCN5A, SRD5A2, ZNF365, KIRREL3, TRAPPC9, SLC6A4, METTL14, MACROD2, CDK5RAP3,
UBE3A, CA10, BASP1, PRICKLE1, IL11RA, WNT3A, EGR2, GIT1, WDR11, SLC23A1, CCDC141, LRP6, AGTPBP1, ABAT, MEIS3P1, SEMA5A, S100A1, GRIN3A, KCNC2, DHX37, CFL1, NEUROD2, PTPN11, PLXNA1, BMP4,
PITX3, ATP5PF, MAG, NLGN4X, CSNK2A2, APOD, ITGAM, KNDC1, RHOA, GRIN2A, CDK6, MINK1, POU3F3, CIC, CCDC85C, ZNF148, FGF8, NUMBL, YWHAH, SYPL2, NDRG2, NNAT, AFG2A, GRIN2B, GRHL2,
UFM1, MDGA1, ATXN1L, NOTCH2NLA, C12orf57, EPHA7, COL4A1, PLXNA4, NOTO, NR0B1, SOX14, FOXC1, TRNP1, C21orf91, PTCHD1, CALM2, SCYL2, BAG6, GRID2, PEX13, PBX3, APLP1, PLXNA3, PADI2, AQP1,
CNTN5, RAPGEF2, ACTB, EPHB3, KDM7A, PHACTR1, EIF2B5, ATP2B4, FZD6, NAV2, SFRP1, CDK5R2, RTN1, RORA, ROBO3, ZIC1, RTN4R, NUMB, DSCAML1, CKB, SOX11, NDNF, CLN5, NEFL, SLC8A3,
GLI2, MDK, FEZF1, BLOC1S6, TYROBP, ECE2, MAST1, PBX1, NES, ATIC, SLIT2, ANKRD11, POU3F1, CCDC14, AVPR2, COL3A1, VAX1, SEMA6B, GSK3B, RAD1, G6PD, MYO16, HAP1, NEUROG1, CBLN1,
SHH, ZIC2, WNT2, SKI, ARNT2, LRRK2, NOTCH2NLB, NRXN1, CEP290, LRP8, LAMB1, POU3F2, PITX2, BPTF, ADAT2, DRD2, TOX, SOX4, RELN, CX3CR1, SMC2, BMP2, MCPH1, KCNA2, BNIP3,
JHY, SEZ6L, TUBGCP2, PTBP2, FOXB1, WNT9B, HSPG2, PBX2, NRCAM, INA, AMIGO3, NFIB, NKX2-2, CD3E, MT-CO1, DLC1, WDR62, MATCAP1, H2BC12L, SOX21, VAX2, PTCH1, TGFB3, EPHB1, SHANK3,
DLX2, YWHAE, MFSD2A, KDM4B, SHROOM4, CMA1, AKNA, ROBO2, ANAPC7, WHRN, AVPR1A, PPP1R9B, BRINP1, MAOB, RAB3GAP1, PHLPP2, PHF8, POU6F1, GRIN2C, HESX1, NDUFS4, FGF13, SEMA4C, NFASC, DDIT4,
NEUROD1, CNTN4, FOXJ1, COQ8B, EDNRA, NF1, ZNF430, GLUD1, VCY, WNT2B, RTN4, DOCK7, PLCB1, DCT, AMIGO2, CAPN15, WNT7B, EZH2, NR4A2, TUBB2A, NIPBL, CDH1, LPAR1, SYNGR3, SOCS7,
SSBP3, PLXNB2, ROGDI, SRGAP2C, MACROH2A2, MEIS3, UQCRQ, NDEL1, KIF14, GRIA1, SOX3, FOXP2, HES5, MACO1, SDF4, SHROOM2, VPS51, MGARP, NSUN5, ATP1B2, SZT2, FOS, GRIN2D, FZD4, GPR161,
FXR1, SLC2A1, DMD, NKX2-6, INHBB, KCNA1, UFC1, TGFB1, RRAS, SEMA3D, SLC32A1, SMO, XRN2, EMX2, SOX6, HNRNPD, PTF1A, ARHGAP11B, QARS1, EMX1, TMEM14B, GRIN1, PBX4, RTN2, EZH1,
NARS1, AFF2, WLS, SEMA3G, VCX2, ATF5, TTBK1, POMK, OTX1, FLRT3, OSR2, LHX8, CNP, HSPA5, CXCR4, MEIS1, NEUROG2, ZNF335, NPY, CEND1, SRD5A1, SALL3, BLOC1S2, RTN4RL2, ADGRG1,
STRA6, CALM3, PAX6, FZD3, PROX1, BMP5, PDSS2, CTNS, FZD1, ARL13B, WNT5A, AMIGO1, UTP3, P2RY12, NCOR2, RTN4RL1, TRABD2A, DNAJC30, KIF26A, SLC1A1, DISC1, HES1, POU3F4, OPHN1, TBR1,
EFHC1, ATF2, CHRNB2, MAP1S, SIX3, SALL1, POU1F1, CHD5, NEUROG3, EOMES, NRP1, SEZ6, WNT7A, NTRK2, FAIM2, FLNA, CHD8, NKX2-1, LDB1, DYNLL1, FEZ1, CITED1, FOXR1, NDE1, CASP5,
NDUFS3, ASCL1, KDM2B, B2M, EPHB2, ATP5PB, PTEN, ERBB4, COX6B1, DAB2IP, CDK5RAP2, AGTR2, SEZ6L2, SFRP2, DIXDC1, ZDHHC16, TBX1

Exact source: GO:0060322
